Compound: TPKI-62
Species: Homo sapiens
Database: Probes & Drugs

Targets (4):
- EGFR (epidermal growth factor receptor): cellular pActivity 7.75
- ERBB2 (erb-b2 receptor tyrosine kinase 2): cellular pActivity 7.75
- ERBB3 (erb-b2 receptor tyrosine kinase 3): cellular pActivity 7.75
- ERBB4 (erb-b2 receptor tyrosine kinase 4): cellular pActivity 7.75
